Organism: Homo sapiens
Source: Enrichr library Rare Diseases AutoRIF Gene Lists
Set type: genes associated with a disease
Resource: https://amp.pharm.mssm.edu/geneshot/

Genes (109):
- ACE (angiotensin I converting enzyme)
- ACR (acrosin)
- ADRB1 (adrenoceptor beta 1)
- AFM (afamin)
- AGA (aspartylglucosaminidase)
- ANG (angiogenin)
- APC (APC regulator of Wnt signaling pathway)
- APCS (amyloid P component, serum)
- BAD (BCL2 associated agonist of cell death)
- BAX (BCL2 associated X, apoptosis regulator)
- BCL2 (BCL2 apoptosis regulator)
- BCR (BCR activator of RhoGEF and GTPase)
- C3 (complement C3)
- CA2 (carbonic anhydrase 2)
- CAD (carbamoyl-phosphate synthetase 2, aspartate transcarbamylase, and dihydroorotase)
- CASP1 (caspase 1)
- CASP3 (caspase 3)
- CASP8 (caspase 8)
- CCL2 (C-C motif chemokine ligand 2)
- CCL3 (C-C motif chemokine ligand 3)
- CCL4 (C-C motif chemokine ligand 4)
- CCL5 (C-C motif chemokine ligand 5)
- CCN2 (cellular communication network factor 2)
- CCR1 (C-C motif chemokine receptor 1)
- CCR2 (C-C motif chemokine receptor 2)
- CCR5 (C-C motif chemokine receptor 5)
- CD14 (CD14 molecule)
- CD163 (CD163 molecule)
- CD19 (CD19 molecule)
- CD1D (CD1d molecule)
- CD27 (CD27 molecule)
- CD28 (CD28 molecule)
- CD34 (CD34 molecule)
- CD4 (CD4 molecule)
- CD40 (CD40 molecule)
- CD44 (CD44 molecule (IN blood group))
- CD55 (CD55 molecule (Cromer blood group))
- CD68 (CD68 molecule)
- CD69 (CD69 molecule)
- CD80 (CD80 molecule)
- CD86 (CD86 molecule)
- CLMP (CXADR like cell adhesion molecule)
- CPE (carboxypeptidase E)
- CRP (C-reactive protein)
- CTLA4 (cytotoxic T-lymphocyte associated protein 4)
- CXCL1 (C-X-C motif chemokine ligand 1)
- CXCL10 (C-X-C motif chemokine ligand 10)
- CXCR3 (C-X-C motif chemokine receptor 3)
- DMD (dystrophin)
- EMB (embigin)
- FAS (Fas cell surface death receptor)
- FASLG (Fas ligand)
- FOXP3 (forkhead box P3)
- GAL (galanin and GMAP prepropeptide)
- GAN (gigaxonin)
- HMGB1 (high mobility group box 1)
- HMOX1 (heme oxygenase 1)
- HP (haptoglobin)
- ICAM1 (intercellular adhesion molecule 1)
- IFIH1 (interferon induced with helicase C domain 1)
- IL10 (interleukin 10)
- IL13 (interleukin 13)
- IL17C (interleukin 17C)
- IL18 (interleukin 18)
- IL1B (interleukin 1 beta)
- IL6 (interleukin 6)
- KIT (KIT proto-oncogene, receptor tyrosine kinase)
- KY (kyphoscoliosis peptidase)
- LGALS3 (galectin 3)
- MAL (mal, T cell differentiation protein (MAL blood group))
- MALL (mal, T cell differentiation protein like)
- MARCO (macrophage receptor with collagenous structure)
- MARS1 (methionyl-tRNA synthetase 1)
- MIP (major intrinsic protein of lens fiber)
- MMP2 (matrix metallopeptidase 2)
- MMP9 (matrix metallopeptidase 9)
- MPO (myeloperoxidase)
- MSC (musculin)
- MTOR (mechanistic target of rapamycin kinase)
- MYD88 (MYD88 innate immune signal transduction adaptor)
- NLRP3 (NLR family pyrin domain containing 3)
- NMS (neuromedin S)
- NODAL (nodal growth differentiation factor)
- NOS2 (nitric oxide synthase 2)
- PCNA (proliferating cell nuclear antigen)
- PDCD1 (programmed cell death 1)
- PTGS2 (prostaglandin-endoperoxide synthase 2)
- RELA (RELA proto-oncogene, NF-kB subunit)
- REN (renin)
- RHD (Rh blood group D antigen)
- RHO (rhodopsin)
- SCD (stearoyl-CoA desaturase)
- SOCS1 (suppressor of cytokine signaling 1)
- SPP1 (secreted phosphoprotein 1)
- SRI (sorcin)
- SSB (small RNA binding exonuclease protection factor La)
- STAT1 (signal transducer and activator of transcription 1)
- STAT3 (signal transducer and activator of transcription 3)
- TF (transferrin)
- TG (thyroglobulin)
- TGFB1 (transforming growth factor beta 1)
- TLE5 (TLE family member 5, transcriptional modulator)
- TLR2 (toll like receptor 2)
- TLR3 (toll like receptor 3)
- TLR4 (toll like receptor 4)
- TLR9 (toll like receptor 9)
- TNF (tumor necrosis factor)
- TRAF6 (TNF receptor associated factor 6)
- UBC (ubiquitin C)

Set: Myocarditis
